Regulator: mmu-miR-681 (microRNA 681)
Species: Mus musculus
Database: RegNetwork

Targets (102):
Adam11 Adgrb2 Alox5ap Ap1g1 Ascc2 Barhl1 Barx1 Blnk Cacnb3 Camkv Cd27 Celf4 Cemip2 Cisd1 Crhr1 Ctnnd1 Ctnnd2 Dlg3 Dlx2 Dmrtc1c1 Dok4 Fbxw9 Fen1 Foxb1 Fry
Fryl Galk2 Gigyf1 Gm6787 Gtf2a1l Hadhb Hmgb3 Hnrnpa1 Irx4 Isoc1 Jdp2 Klf2 Kmt5b Krt17 Krt80 Limk1 Ltbp2 Lypla2 Mafb Maged1 Mapk7 Mff Ms4a13 Muc19 Muc20
Myh11 Mylk2 Myo18a Nck2 Nell2 Nhsl1 Paip2 Parp6 Pdrg1 Plekha5 Ppp1cc Prkag2 Prkcz Prr7 Prrc2c Psd4 Ptprh Ptpru Rab28 Rab5b Rad9a Rcc2 Reep1 Rfx5 Rnf121
Rph3al Rusc2 Sec11a Sec62 Slc31a2 Smim20 Smpdl3a Snx27 Socs3 Sos1 Spg21 Stag2 Sult4a1 Suz12 Synpo Tab1 Terf2 Tmem121 Tmem184a Tnrc6b Traf3ip2 Trim67 Tsen34 Ttll3 Unc119
Vhl Zbtb34
